Set: amino acid metabolic disorder
Species: Homo sapiens
Database: Harmonizome dataset DISEASES Text-mining Gene-Disease Association Evidence Scores
Description: An inherited metabolic disorders which impair the synthesis and degradation of amino acids. (Human Disease Ontology, DOID_9252)
Set type: disease
Association: gene-disease associations from automated text-mining of biomedical literature
Measurement: association by text-mining

Genes (731):
PAH MTHFR CBS SLC3A1 ALDH5A1 FAH SLC7A9 HGD MMD OTC BTD MMUT PCCB HLCS QDPR MTR F5 GLDC MMACHC ASL L2HGDH PCCA MMAA BHMT SLC6A19
PREPL HPD SLC22A5 MMAB MTRR ABAT ASS1 PROS1 SERPINC1 NAGS IVD HAL BCKDHB TAT F2 MAT1A SCCPDH SLC25A15 GAMT MMADHC D2HGDH CTH AHCY CAMKMT PC
SLC1A5 MCCC1 HMGCL PTS SPR GPX1 CPS1 PPM1B SOD2 GPX5 GPX4 GCDH ALDH6A1 CAT PPM1K CBL MCEE GNMT SUCLA2 NOS3 SLC7A10 ALAD ALB TCN2 PHGDH
GCSH SUCLG1 GCH1 ACADS GSTZ1 BCKDK CRP CASR ARG1 CLTRN F8 SUOX PSPH PCBD1 CNDP1 DECR1 CSN1S1 DLD GATM SLC25A13 AMT AKR7A2 SLC6A8 ETFDH SLC43A2
PLG ACSF3 APOE TIMP4 PON1 SERPINE1 INS SLC3A2 CS AASS COMT TTR NIPSNAP1 DNAH8 MCCC2 MTHFD1 THBD MMP9 CD320 IDH2 ADSL CAPZA2 APOA1 SLC25A2 BOLA3
CLEC3A OGDH CLEC2B MAT2A HIBADH AFP APOB CBLIF MARS1 CLEC10A F7 MDH2 TBCB UPB1 TPH1 MDH1 NICN1 LPA BLMH DDAH1 MMP2 VWF NNMT SLC7A7 HDHD2
LIPT2 BDH1 ACADSB VCAM1 PEMT CCL2 MVK UNG F3 PKM ALDH7A1 SHMT1 FBN1 PKLR SERPIND1 NT5E TH NCALD DBT CST3 BCAT2 ACHE PSAT1 GLS2 CRAT
HADHA ACADVL GSR FGD1 BHMT2 DDAH2 ALDH1B1 TIMP1 SLC6A20 BGLAP NPHS2 HADH DNMT1 TXN ACO2 CYBA CASP3 TCTA ACE2 ABCD4 GLRX5 IDH1 PLAT CKAP5 LIAS
GALT KCTD10 F10 ACAT1 GSS CBX1 GOT1 MLYCD BCAT1 MGAM PPARG NOX4 COG2 CYP11A1 ACADM GCLC GJA5 GOT2 G6PD AKT1 KNG1 TYR ICAM1 DHFR GAD2
CPT2 SLC25A29 ACE SLC7A14 SRSF5 SLC7A11 PNPO TSPAN7 PTPA OXCT1 NPHS1 ALPG ALPP ALPL HIBCH FOLH1 AGXT LCAT ABHD5 SLC7A5 MPST ATP11A DDIT3 ANXA2 SELE
SELP SLC25A1 INMT LIPT1 SREBF2 DPYS BCHE TF APRT XDH FABP3 ENTPD8 GCHFR ATP5PD NFKBIA GABBR1 GAA HEXA HSPD1 PIPOX ENTPD3 LOX DUOX1 EDN1 FTH1
TFPI GLOD4 ALDH9A1 RPL13A TAP1 TNF DYNLT3 CUBN CHDH DUOX2 ADIPOQ ATP5F1D SLC22A2 PLXNB3 ENOSF1 ST6GALNAC1 FTCD S100B SHD HMGCR FTL LDHD OAT SRR NEFM
EFS IL6 UBE3B ABHD14A SHMT2 FEV PREP RPGR IGF1 CLCN5 RPS3A SAA1 PRDX2 GAD1 OIT3 SLC2A1 COX5A AGL PTH CYB5R2 QTRT1 AUH PIGV GLS INPP5J
APOC3 SLC7A6 CSAD GLRB MYO5A ADAMTSL4 MTHFD2 VIL1 NDUFS8 DDX21 HRG ALDH1L1 WDR1 IL31RA LMBRD1 SLC19A1 MID1 CHAT ALDH2 FMO3 PGM1 MS4A3 MBP SUPT20H DYRK1A
AK1 ETFA GRM5 ALAS1 NADK PDXK CNDP2 ETFB BDNF PCMT1 LDLR ALDH3A2 G6PC1 CYP4F22 TNFRSF11B PDHB CUTA GAN NACC1 PCP2 GALK1 GZMM SLC7A5P2 TALDO1 ATP5PO
KIF21A LAMA2 PEPD GLUL UGT1A3 MID1IP1 ALDH4A1 ASPA EN1 XK NEIL2 TRIM37 SPTA1 HPX ATP2B3 CSPG5 UGT1A10 HCFC1 ALDH1A1 KRT12 TP63 NTHL1 ATP2B2 HMOX2 COL8A2
GRIN2B CHST6 GALE NEIL1 DCDC2 GK SI OPLAH UGT2B4 ANKK1 KRT3 PANK1 ENO3 KIAA0319 BLVRB CPEB1 DCAF17 CGB7 UGT1A8 MPG CGB5 CARS1 UGT1A5 UGT1A4 LRRC4C
CEL VSX1 CGB3 CGB8 CYBB UGT1A7 UGT1A9 TMEM70 ALDH3A1 GCLM GRIN2A ADH5 NUMA1 TIMM8A MCPH1 MRPL49 ARSH LIG3 LIG4 PPOX CHRM2 ASNS TCN1 SLC36A1 NDP
RPTOR MRI1 B3GAT2 LIG1 GYPA ABCB11 ROM1 SCO2 HPN DTNBP1 SULT2B1 THEM5 UMPS SLC5A1 ACACB PNPLA2 PTPRZ1 KLHL2 SP1 FCER1A PMM2 NFU1 DCPS ACLY DDC
NMT1 UGT1A1 ACP2 PEX2 ARHGEF9 GLRA1 LAP3 RPE SLC6A1 GSTM2 ALAS2 HTN3 A1BG SELENOS LATS1 FLOT1 SAMHD1 ATP7A ABCC2 SCN1A SLC22A8 EIF2S1 GPHN SLC25A20 FGF3
SKP1 SLC26A3 ATP1A2 MVD AKAP13 BECN1 SERPINA7 GPR162 ADK PMAIP1 EMP1 GNE FBP1 PTOV1 EEF1D MCAT SGK1 TRPV6 NDUFAB1 SCD RPS19 ELANE GRHPR IMPDH1 BBS2
ZNF79 CASD1 ATF4 MST1R SIK1 GFER TAFAZZIN CD46 PRDM5 ZYX SLC34A1 B3GAT1 GFAP TGFBI SOSTDC1 WIPF2 CIDEC DGUOK ERCC8 MLPH PLCH2 MRAP TMPRSS13 CNR2 GHR
GGCT HGS FBN2 PLK3 CAST GSN SLC5A7 PLOD1 SLC2A2 AMD1 HLA-DPB1 NEFH NFIA SCNN1B RPS6KB1 LCT BCKDHA IMPDH2 UBIAD1 GPX3 NFIB ZNF469 PIAS1 PTER LBR
PPARGC1B UBE2H GBE1 LTBP3 GC ACSS2 PLP1 DLL1 DMD AGTR1 CRYZ CYP2C19 OGG1 PER2 XRCC6 SRSF3 NCAM1 CDH5 PIAS3 SYT1 SACS SOAT2 LTBP2 XBP1 TJP1
ADAMTS13 PSME1 C1QTNF5 CKM MAG PSEN1 IGLV7-43 ENTPD1 CLCNKB DCXR TYMS FLNA PIK3C2A DIO1 ARSL NRGN CACNA1S GBA1 PROC GNAS CPB2 NFIC ST8SIA1 OCRL NFIX
CHRM3 ATF6 PCBP1 JUN OR3A1 PER1 FOXL2 LDHA FOLR1 STMN1 TERF2 TPH2 HSD17B10 NOS2 CAV1 COPB1 GJA1 SREBF1 SLCO1B3 BEND3 GML MTHFD1L FADS1 C12orf57 PPP1R12A
ASPN MPZ SETD2 LASP1 ACACA PNP PRKDC EMD SYP FES GLO1 XPO4 SUCLG2 ANXA5 REEP5 FADS2 SRPRA HPRT1 PPY TGFB1 CXCL8 BACE1 BBS9 UBR5 CANX
TIMP3 COL7A1 TMC6 MNT CARD17P OCLN DRAM1 DYNLRB1 PGD DACH1 SYCP3 SLC46A1 EPHB4 GSTA3 GSTA2 GSTA4 F12 SPSB1 GSTA1 VEGFA SERPINA10 PMP22 HACD3 MPIG6B LYZ
LDHAL6B SYN1 LPL CALM3 CALM2 PPT1 CPT1A CPA6 LIPC PLEC NLRP3 CALM1 ABCG8 FDXR APOA4 TNXB ARHGAP35 DPYSL2 OR10K2 ICMT DPYD ABCG5 PON2 IGLV2-14 PHLDA1
IL18 SZRD1 OLR1 ACP1 SCN2A GALNS
